3-methylglutaconic aciduria type 7
Rattus norvegicus, Rat Genome Database disease ontology annotations

A 3-methylglutaconic aciduria that has material basis in homozygous or compound heterozygous mutation in the CLPB gene on chromosome 11q13.4.

Identifier: DOID:0110003
Synonyms: 3-methylglutaconic aciduria type VII; 3-methylglutaconic aciduria type VII, with cataracts, neurologic involvement and neutropenia; MGA7; MGCA7
Parent terms: is a 3-methylglutaconic aciduria; is a neutropenia; is a cataract
Child terms with annotated genes: 3-methylglutaconic aciduria type 7a (1); 3-methylglutaconic aciduria type 7b (2)
Evidence codes: ISO sequence orthology

Genes annotated directly (1):
- Clpb (ClpB family mitochondrial disaggregase): ISO from ClinVar PMID:16199547

Further genes annotated to more specific terms (1):
Arv1
